sarcomere organization
Rattus norvegicus, Gene Ontology annotations

The myofibril assembly process that results in the organization of muscle actomyosin into sarcomeres. The sarcomere is the repeating unit of a myofibril in a muscle cell, composed of an array of overlapping thick and thin filaments between two adjacent Z discs.

Identifier: GO:0045214
Synonyms: sarcomere alignment; sarcomere organisation
Parent terms: is a actomyosin structure organization; part of myofibril assembly
Aspect: biological process
Evidence codes: IBA biological aspect of ancestor; IDA direct assay; IEA electronic annotation; IMP mutant phenotype; ISO sequence orthology; ISS sequence or structural similarity

Genes annotated directly (13):
- Bmp10 (bone morphogenetic protein 10): involved in, IMP PMID:17921333
- Capn3 (calpain 3): acts upstream of or within, ISO | involved in, ISS
- Casq1 (calsequestrin 1): involved in, ISS; IEA; ISO
- Csrp3 (cysteine and glycine rich protein 3): involved in, IBA; ISO
- Flnc (filamin C): involved in, ISS; IEA; ISO
- Krt8 (keratin 8): involved in, IDA PMID:15247274; IBA
- Lmod2 (leiomodin 2): involved in, IMP PMID:18403713; IEA; ISO
- Mylk3 (myosin light chain kinase 3): involved in, IMP PMID:18202317; IBA; IEA; ISO
- Mylk4 (myosin light chain kinase family, member 4): involved in, IEA
- Myoz1 (myozenin 1): involved in, IBA; IEA; ISO
- Myoz2 (myozenin 2): involved in, IBA; IEA; ISO
- RGD1565323 (similar to OTTMUSP00000000621): involved in, IEA
- Ttn (titin): acts upstream of or within, ISO | involved in, IDA PMID:11034912; IEA; ISO

Genes annotated directly: acts upstream of or within, ISO (10):
- Actg1 (actin, gamma 1)
- Actg1l1 (actin, gamma 1 like 1)
- Cfl2 (cofilin 2)
- Itgb1 (integrin subunit beta 1)
- Ldb3 (LIM domain binding 3)
- Myh6 (myosin heavy chain 6)
- Neurl2 (neuralized E3 ubiquitin protein ligase 2)
- Prkar1a (protein kinase cAMP-dependent type I regulatory subunit alpha)
- Srf (serum response factor)
- Xirp1 (xin actin-binding repeat containing 1)

Genes annotated directly: acts upstream of or within, ISO | involved in, IBA (4):
- Fhod3 (formin homology 2 domain containing 3)
- Mybpc3 (myosin binding protein C3)
- Tnnt2 (troponin T2, cardiac type)
- Wdr1 (WD repeat domain 1)

Genes annotated directly: involved in, ISO (6):
Casq2 Tcap Synpo2l Tpm1 Six4 Plec

Genes annotated directly: involved in, IEA; ISO (5):
Actn2, Flii, Krt19, Myom2, Mypn

Genes annotated directly: involved in, IBA (9):
Csrp1, Csrp2, Mybpc1, Mybpc2, Mybph, Myom1, Myom3, Tnnt1, Tnnt3
